NR5A1
Homo sapiens, Harmonizome dataset Pathway Commons Protein-Protein Interactions

nuclear receptor subfamily 5, group A, member 1. The protein encoded by this gene is a transcriptional activator involved in sex determination. The encoded protein binds DNA as a monomer. Defects in this gene are a cause of XY sex reversal with or without adrenal failure as well as adrenocortical insufficiency without ovarian defect. [provided by RefSeq, Jul 2008] (NCBI Entrez Gene Database, 2516)

Link: http://www.ncbi.nlm.nih.gov/gene/2516
Set type: interacting protein
Association: protein-protein associations from low-throughput or high-throughput protein-protein interaction data
Measurement: association by data aggregation

Genes (40):
ALYREF, AR, BARD1, CDK7, CREBBP, CRK, CTNNB1, CXXC1, DDX39B, EDF1, EIF4A3, ELAVL1, FYN, GATA4, GRB2, GTF2B, JUN, MAPK1, NCK1, NCOA1, NFKB2, NFYA, NR0B1, NRIP1, PIAS1,
PIK3R1, PITX1, PNRC2, PROX1, RAD54L2, SMARCD3, SOX2, SOX8, SOX9, SP1, TBX19, THOC2, TRERF1, UBC, ZNF653
